pDC
Homo sapiens, xCell

Signature 1 from FANTOM (12):
- APOC3 (apolipoprotein C3)
- CSHL1 (chorionic somatomammotropin hormone like 1)
- CUX2 (cut like homeobox 2)
- DNASE1L3 (deoxyribonuclease 1L3)
- GZMB (granzyme B)
- H2BC3 (H2B clustered histone 3)
- HPD (4-hydroxyphenylpyruvate dioxygenase)
- KCNA5 (potassium voltage-gated channel subfamily A member 5)
- LILRB4 (leukocyte immunoglobulin like receptor B4)
- LRRC36 (leucine rich repeat containing 36)
- P2RY14 (purinergic receptor P2Y14)
- SCT (secretin)

Signature 2 from FANTOM (11):
P2RY14 GZMB LILRB4 H2BC3 SCT CUX2 LRRC36 CSHL1 DNASE1L3 RPL3L KCNA5

Signature 3 from FANTOM (25):
CACNB1, CCR2, CELA2A, CUX2, CXCL13, DNASE1L3, FKBP2, GZMB, IL3RA, KCNA5, KCNK10, KCTD5, LILRB4, LRRC36, MAPKAPK2, MYBPC1, P2RY14, SCT, SLC12A3, SLITRK3, SPCS1, SPIB, TLR7, TSPAN13, ZNF221

Signature 1 from NOVERSHTERN (9):
- CD2AP (CD2 associated protein)
- FLT3 (fms related receptor tyrosine kinase 3)
- FUT7 (fucosyltransferase 7)
- GZMB (granzyme B)
- IDH3A (isocitrate dehydrogenase (NAD(+)) 3 catalytic subunit alpha)
- PTCRA (pre T cell antigen receptor alpha)
- SCT (secretin)
- SPIB (Spi-B transcription factor)
- TLR7 (toll like receptor 7)

Signature 2 from NOVERSHTERN (10):
CD2AP, FLT3, FUT7, GZMB, IDH3A, KCNK10, PTCRA, SCT, SPIB, TLR7

Signature 3 from NOVERSHTERN (13):
- PTCRA (pre T cell antigen receptor alpha)
- SCT (secretin)
- TLR7 (toll like receptor 7)
- CXCR3 (C-X-C motif chemokine receptor 3)
- FLT3 (fms related receptor tyrosine kinase 3)
- KCNK10 (potassium two pore domain channel subfamily K member 10)
- GZMB (granzyme B)
- SPIB (Spi-B transcription factor)
- RUNX2 (RUNX family transcription factor 2)
- CD2AP (CD2 associated protein)
- IDH3A (isocitrate dehydrogenase (NAD(+)) 3 catalytic subunit alpha)
- FUT7 (fucosyltransferase 7)
- TACR1 (tachykinin receptor 1)
